# combined oxidative phosphorylation deficiency 15

Organism: Xenopus tropicalis
Source: Alliance of Genome Resources disease annotations
Evidence codes: IEA electronic annotation

A combined oxidative phosphorylation deficiency that has material basis in homozygous or compound heterozygous mutation] in the MTFMT gene on chromosome 15q22.31.

Associated genes (1):
- mtfmt (mitochondrial methionyl-tRNA formyltransferase): implicated via orthology, IEA based on MTFMT (Hsa)

Identifier: DOID:0111491
Synonyms: COMBINED OXIDATIVE PHOSPHORYLATION DEFECT TYPE 15; COXPD15
Parent terms: is a autosomal recessive disease; is a combined oxidative phosphorylation deficiency
